# GO0043497 regulation of protein heterodimerization activity

Organism: Rattus norvegicus
Source: miEAA, miRWalk GO mature

microRNAs (3):
rno-miR-1-3p, rno-miR-15b-5p, rno-miR-16-5p
